Organism: Saccharomyces cerevisiae S288C
Source: Saccharomyces Genome Database phenotype annotations

Genes whose perturbation gives this phenotype (2):
- FZF1 (Fzf1p): unspecified, classical genetics PMID:10870099
- SSU1 (Ssu1p): overexpression, classical genetics PMID:10870099

Phenotype: resistance to chemicals: increased (sulfite)
Parent terms: is a resistance to chemicals: increased
